microRNA set: endoribonuclease complex (GO:1902555)
Species: Mus musculus
Database: miEAA, GO Annotations indirect mature

microRNAs (7):
mmu-miR-181a-5p, mmu-miR-1902, mmu-miR-378a-3p, mmu-miR-743a-3p, mmu-miR-743b-3p, mmu-miR-883a-3p, mmu-miR-883b-3p
